FOXO3 (forkhead box O3)
Homo sapiens, ChEA3 tissue library, retina

Content: genes co-expressed with the factor in samples of this tissue

Co-expressed genes (300):
PCARE, PCDHAC2, SEC24B, NCOA1, HIPK1, NCOA2, DIRAS2, WDR37, SYT1, PROM1, DNAJC27, KAT2B, EPB41L2, PDZD2, WASF3, PRKACB, TTC3P1, RORA, RAB18, BBS4, AKAP11, SORBS2, MAP7, IFT88, TRAK1,
AGAP1, ZNF385B, BICRAL, UBL3, ANKRD17, PLEKHB1, RERE, GRAMD1B, AFF1, NAPB, LIN7A, PPM1H, ENO2, CADM2, IQSEC1, SETDB2, BTRC, RNF150, POU6F1, CLSTN1, CASZ1, CDK20, FAM222A, DPF3, RCVRN,
SYT9, CLCN4, AFF2, AMIGO1, MXI1, NDFIP1, ANKRD33B, GPR137B, PTPN13, SMAP2, CADM1, GET1, MAP2, CAMTA1, GLS2, EPB41L5, GOLGA1, SNAP25, CAMK2D, HS6ST1, CREBRF, ZNF33A, ZNF747, SYNJ1, LRIT3,
DENND5B, GPRASP1, ARHGAP5, SNAP91, TPD52, MADD, DNAJC18, UNC13B, PHC3, PLEKHM3, GNB5, ATP6V0A1, ZNF540, DSCAML1, SESN1, PER3, ATOSA, TSPAN3, COA5, SHROOM2, SYNGR1, SLC1A7, CDHR1, CTBP2, MAK,
MOAP1, AP3M2, ATP6V1B2, OR13E1P, BCL2L11, SH3GL2, ZNF34, ARHGAP32, CIPC, FAM161A, TMEM132C, LONRF2, TERF2IP, ZSCAN18, SGIP1, ATP1A3, SCAMP5, SEPTIN4, SLC46A3, BTBD8, NECAP1, FBXO21, PCBP4, PHYH, FAM8A1,
KIF1A, ANK3, BSPRY, LAPTM4B, ADCY1, DNAJC6, ABHD10, TUB, LRIT1, PROX1, DOP1A, TRIB2, DOC2B, NRL, MYNN, SLC22A17, NR2E3, ZNF510, WNK2, PACSIN1, ZYG11B, UBR3, PKP1, ZNF883, PAIP2B,
PLCXD2, CILK1, PCBP3, ISCA1, RAP1GAP, VPS37A, ASB8, LRRC23, DRC3, NTNG2, EVL, ARL3, ZNF432, WDR17, ZNF772, ABLIM2, RASGRF2, MEGF9, RP11-372E1.7, ZBTB34, NRXN2, TOB2, RP11-4K3__A.3, PHYHIPL, ARHGEF11,
CAMK1D, RP1, SMIM10L2A, ZNF875, OXR1, DNM1, PTP4A3, AMPH, CYTH1, KLHL8, PPP1R9A, TTBK2, IQGAP2, ARHGAP42, SNRPN, BNIP3L, ST3GAL5, COBLL1, OR13J1, PWWP2A, SIK2, TSPAN7, KCND3, CACNA2D4, IMPG2,
TRIM2, GABRG3, PDE4DIP, TULP1, CABP5, CDS1, TMCC1, ELMOD1, PSD, MARCHF1, SPOCK3, TMEM108, CPE, CAMK2B, RNF157, FEM1C, RAX2, ZFR2, USP2, GNAZ, CRX, FRMPD1, PPFIA2, CACNB2, GRIK1,
BICDL1, COX20, SLC35F1, LAMP5, RUFY3, ARL6, RHPN2, OSBP2, BLTP1, TMCC2, GABARAPL1, KCTD7, ABCG4, SNX10, CLSTN3, ZNF844, EPB41, ATP1B2, PTPRN2, KCNIP2, RTN4RL1, HS3ST3B1, KCNH2, HOOK1, RNF111,
CHD5, CCDC177, HPCAL4, MAPK4, GAD1, CNGB1, EFR3A, NEUROD1, PIP5K1B, HERPUD2, CDKL2, LRTM2, ZNF398, TSHZ1, AKNA, TRIM23, NRXN3, GABARAPL2, WWP1, CKB, APC, ANKS1A, DNM3, PNMA8B, KIFAP3,
PCMTD2, ZNF536, ESRRG, FGD4, CLCN3, LRIT2, RIMKLA, MAP3K13, ABCA4, GLB1L2, TCERG1L, RCAN2, NDNF, FAM120B, GAS7, NGRN, ANKRD33, CCSAP, USP11, LHFPL3, TNRC6C, PDCD4, FRMPD2, PNMA8A, GUCY2D
